Organism: Xenopus laevis
Source: Gene Ontology annotations
Aspect: cellular component
Evidence codes: IEA electronic annotation; ISS sequence or structural similarity

Genes annotated directly (3):
- wdr45.S (WD repeat domain 45 S homeolog): located in, ISS; IEA
- wdr45b.S (WD repeat domain 45B S homeolog): located in, ISS; IEA
- wipi1.S (WD repeat domain, phosphoinositide interacting 1 S homeolog): located in, ISS; IEA

Genes annotated directly: located in, IEA (11):
- atg101.L (autophagy related 101 L homeolog)
- atg101.S (autophagy related 101 S homeolog)
- atg13.L (autophagy related 13 L homeolog)
- atg13.S (autophagy related 13 S homeolog)
- bcas3.L (breast carcinoma amplified sequence 3 L homeolog)
- rb1cc1.L (RB1 inducible coiled-coil 1 L homeolog)
- rb1cc1.S (RB1 inducible coiled-coil 1 S homeolog)
- sqstm1.L (sequestosome 1 L homeolog)
- wdr45b.L (WD repeat domain 45B L homeolog)
- wipi1.L (WD repeat domain, phosphoinositide interacting 1 L homeolog)
- wipi2.L (WD repeat domain, phosphoinositide interacting 2 L homeolog)

Further genes annotated to more specific terms (11):
atg12.S, atg2a.L, atg2b.L, atg2b.S, atg5.L, atg9a.L, atg9a.S, atg9b.L, ulk1.L, ulk1.S, ulk2.L

GO term: phagophore assembly site
Punctate structures proximal to the endoplasmic reticulum which are the sites where the Atg machinery assembles upon autophagy induction.
Identifier: GO:0000407
Synonyms: PAS
Parent terms: is a cellular anatomical structure; part of cytoplasm
Child terms with annotated genes: phagophore assembly site membrane (14)
